# PMC2696318__F4

Organism: Homo sapiens
Source: Harmonizome dataset PFOCR Pathway Figure Associations 2023
Set type: pathway

ROLES OF THE RAF/MEK/ERK PATHWAY IN CELL GROWTH, MALIGNANT TRANSFORMATION AND DRUG RESISTANCE (Pathway Figure Optical Character Recognition, )

Genes (8):
ATM, ATR, BAD, BAX, GRB2, HBEGF, MDM2, SRC

Study: PMC2696318
Link: https://pfocr.wikipathways.org/figures/PMC2696318__F4.html
